Organism: Homo sapiens
Source: Harmonizome dataset JASPAR Predicted Human Transcription Factor Targets 2025
Set type: transcription factor
Association: target gene-transcription factor associations predicted using known transcription factor binding site motifs
Measurement: association by computational motif search

Genes (1362):
CSF2RA, DDX18, CENPS-CORT, ZNF835, VDR, GET4, DUT-AS1, TMEM204, ZNF565, TBC1D3G, GTPBP6, MARCO, MXRA8, LDHAL6A, CFAP100, ADGRB2, H4C15, IRF7, BUB1B-PAK6, WFDC5, RASA3, ZNF701, TEX28, TKTL1, GCC2,
SRMS, PPP1R1B, MZB1, MPC1L, POTEH, CIART, TGFBRAP1, ILF3, LAMP1, KRTAP5-7, ADAMTS13, RBMY1D, TBC1D3I, GGACT, SIRT1, CHORDC1, EPS8L2, PRTN3, VPS11, GNPDA1, SPEF1, BPIFB2, SLC22A12, GPHN, SLC61A1,
ZNF429, FAM117B, ADAMTS10, SACK1F, ZZZ3, GOLIM4, ENO1, SSBP4, DLX4, MACROD1, TBC1D3K, IP6K1, ABHD14B, NSFL1C, NLRP3, FAM174C, CDK5RAP3, KCNJ2, HNRNPCL4, ETV3L, AMDHD2, CCDC169-SOHLH2, LIMK1, TBC1D28, SLN,
ZNF438, MT1HL1, GPR32, ANXA8L1, HEMK2, DVL2, TRAPPC5, SLC23A1, LMBR1, ENTHD1, QTGAL, SET, DPEP1, VPS33A, STAT5B, NLRP5, TMEM219, BEX2, SLC39A13-AS1, MTMR9, RETSAT, OLFM2, ADGRA1, KRT85, MGAM,
CBARP, SLC1A6, ACHE, TP53RK, OR4A15, FYCO1, CABP7, PALD1, PADI1, MRTO4, KCNH8, GAGE12B, TXNL4A, THOC3, GUCA2B, MAB21L3, DGKG, SPRR1B, THAP6, MPZ, LRP5, H2BC4, EHBP1L1, FAM124A, HRAS,
PNMA6E, FAM184B, TDRD1, KAT5, INPP5D, SCO2, DDN, CAMKV, POTEM, PTPRS, AQP6, WFDC1, FRMD4A, TSNARE1, MYDGF, ATP7A, PGK1, CD81, AGAP3, UTP4, USP32, C1QC, GIMAP5, PPP1R3B, LY9,
TRAF3IP2, SLC25A31, BAX, FAM3B, GTF3A, SLC25A6, ATIC, RRAGB, FBXO41, TUBG2, EMID1, WDR4, NDUFV3, UBE2Q1, TFDP1, RRP7A, MAP7D2, SLC25A41, WEE1, CUTA, SGPP2, FOXRED2, ADORA2A, CGREF1, SLC39A11,
PPY, PIP4P1, CASP12, ZNRF3, TMEM248, CDC37, TSR3, GNPTG, CAPN12, CFAP90, CHGA, SH2D4A, MYCBP2, RBMY1F, PICK1, PDE1B, ACY1, TAF11L2, NRN1, AZIN1, CLN6, WASHC2A, WASHC2C, CAMSAP3, OAF,
KLHL30, SHOC1, CHCHD10, MMP11, REXO2, SMIM36, TERT, ADNP2, AUTS2, TTPAL, CRIPTO3, SLC50A1, CD22, SLC20A1, GEMIN5, SAP25, HMGA2, DOP1B, ANAPC7, RMND1, DCPH1, FAM131C, TBC1D3E, MAMDC4, RAPSN,
BCAS3, FKBP5, ACOD1, SUPV3L1, TMEM52B, RCC2, MCM7, RAB3A, SUPT3H, RBMY1E, PROC, NPIPA6, DCANP1, SACK1H, DCAF17, SLC38A1, SEPTIN7, AGO1, FAM20C, PHYHIP, ALPP, SLC45A1, CCR2, GALNT15, CA13,
RBIS, DIO2, GPRC5A, PRND, RASGRF2, PHF8, ZNF317, BECN1, CSF2RB, SFT2D3, KLC3, NUDT7, ELMOD3, ARHGAP12, OR4C6, SLC38A5, TJP3, ERAS, LITAFD, IGFBP2, ADGRE2, PDHX, BFSP2, STK4, AMZ1,
CC2D1A, MARCHF8, SCARA5, CKMT1A, CKMT1B, TNFRSF25, OPN3, TEKTIP1, FAM149A, UBE2V1, CYB5R5, ATP6V0E2, NRAS, CAMK2B, CFAP47, JAKMIP3, CLEC18C, PMVK, SMPDL3B, GOSR2, UGT1A1, KLHL26, WDR75, AK1, BBC3,
PSMB3, PCGF2, SEL1L2, LMBRD1, EIF5AL1, PPID, ACAD9, ADHFE1, PTS, DEFA1, PROK2, ABCC3, ZNF479, L3MBTL1, ALOX15, ACAP1, ORAI1, HSPB2, WDR64, ASB14, TVP23C-CDRT4, MTRES1, SLC22A2, AKNA, CEACAM21,
GIMAP6, MINAR2, STAP1, TEK, FMO5, ATRIP, RBL1, HHIP, BATF2, COL5A3, LOX, DLGAP3, OR1J2, EFEMP1, ZNF268, CEACAM16, NAB2, UQCC4, OTOP2, PCNX4, GIPR, APLP1, ADGRL4, USH2A, PPBP,
ZNF33A, CRH, KCNIP2, CLEC1A, MYMK, ZNF763, OR2AK2, HTR3C, HVCN1, SPDYE3, BPY2B, BPY2, ARMCX5, CIMIP1, APLN, SND1, AK9, AWAT2, RFX3, NAALADL2, CES3, TMPRSS4, ATP6V0C, LGALS9, CDK10,
CELA3A, ATP1A4, TMEM63C, ADRA1A, UBE2Z, TMEM132D, NAE1, GSDMB, CATIP, HSD17B4, DMBX1, ERLN, NXPE3, FAM237A, SLC16A4, SLC39A13, PTGER1, HAUS5, ZP2, ERCC4, TMEM71, MARCHF9, RPL3L, GTF2IRD2B, FAM236C,
TRMU, ABLIM1, ANKRD36, SAC3D1, HOOK2, MYBL1, ATXN1L, CALY, TAF11L12, KRTAP5-2, GPAT4, EPOR, CIMIP2A, EMC1, NKIRAS1, CENPM, SMIM45, PGM2, AGL, DZIP1, DEFA4, AOX1, EZHIP, INO80, MYBBP1A,
GIGYF1, CTSF, BLOC1S3, CCR6, TULP4, HSPBAP1, UBE2B, CDKL3, TBC1D3, TBC1D3B, S100A6, ELOVL1, ARC, HSFX1, AK8, CREBRF, USP2, PRR33, GTF3C4, CRYM, ZSCAN2, SPTBN4, RNF145, VN1R2, PTH1R,
NOCT, MNT, NHLRC1, UQCR11, TSPY10, FAM178B, EEF1AKMT4-ECE2, PTEN, IFT38, GOLGA8B, ANKRD37, PRKCA, PARVA, DFFA, LNC-LBCS, SMIM19, ALPL, RGS14, MDN1, LRIG3, STK31, MMP21, PATZ1, CLEC1B, ARSF,
ASPSCR1, OR2A2, TUG1, MORC2, MC2R, LILRB1, SLC7A5, SYNJ2, AATF, MIPEP, EIF3K, MAP4K1, PNLDC1, CEACAM1, STMN1, MRPS24, GNAO1, TEKT1, NINJ2, UBFD1, EARS2, ROPN1, SLC25A32, CD55, RPL12,
ZNF146, LRSAM1, MYOM3, DUSP29, MOCS2, XPOT, FOXN1, MAP4K2, ASB17, MYO7A, IMMP2L, SLTM, PLCH2, DNAJB9, RPUSD4, SIRAL1, MTHFR, ZNF814, THAP5, OSGEP, PNPLA8, TMEM116, GPM6A, SAXO6, APOC1,
CXCL10, SYCP2, DHRS7B, SH2D5, KCNK17, PLAC8, B3GNT3, PLPP7, BPNT1, GKN1, PCDHGB3, CC2D1B, VWA5B1, MORC1, FBXW4, CISD1, GARIN6, BORA, MZT1, CLEC3B, DCAF13, ASPH, COL8A2, PABPC4, ANGEL2,
SPTLC1, USP36, GLS2, MTDH, G6PC3, STK33, STK17A, NAPSA, CDK8, LY6E, SYT8, EFCAB10, PFKL, PELP1, ADAT2, C1QTNF8, TBC1D3L, ECHDC1, DNPH1, RALB, MAN1B1, RIOX2, ADAM12, MOGS, CYTH4,
SGMS1, SNX5, THBS2, VPS16, TACSTD2, LRRC8B, RPL22, CCL14, MYOCOS, CEP152, CLCN7, LHX9, MAGEA11, DUS4L, IL34, UBXN6, NDUFA11, DEFB4A, LHFPL7, POLR1G, CHID1, NFX1, PNMA3, UTP20, MOCOS,
IGF2R, RNASEK, THAP8, WDR62, HPS5, THAP7, CDIP1, SERPINA2, NOD2, IPO4, TET3, YY2, CLUH, DCLRE1B, IFRD2, ZFYVE26, SKIDA1, DUSP2, VXN, YDJC, CPLX3, SEMA6D, GPM6B, SPNS1, POTEB3,
NOL8, NKX2-6, CENPP, PWP1, SCNN1A, BOD1, IFT122, XKR9, GNL2, QTRT1, LACTB2, HUS1, CKMT2, GALNS, HELT, SLC13A3, RHEBL1, ACOX3, TBK1, TRIM74, MED28, OTUD1, TRPM7, RBM19, PGLYRP4,
SLC22A1, GATD1, SLC35H1, PPCDC, MYNN, GINM1, ARMC10, CCDC169, CDK20, SMYD3, COA7, CPT1A, COMMD3-BMI1, MICAL1, TRMO, COX6A2, OR51F1, LONP1, NDUFAF1, ATOH7, E2F6, CATSPERD, TCEANC, ZBED6, UBE2V2,
ZC3H11A, TRIP13, TMEM265, AP5Z1, MRAS, WDR35, HNRNPH2, NEURL2, MCRIP1, RTN4RL2, NPM3, TPSAB1, ST6GALNAC3, QSOX1, FAM90A1, OR5M9, TNNC1, SSMEM1, MCF2L, ZNF341, KCNE4, UNC5B, USO1, CST7, ASIC2,
TEC, PLPP2, MAPK8, MEGF6, C2CD4A, GNS, FNIP1, TBC1D30, CTSD, ABCB8, NUP188, DOLK, HNRNPUL1, ARHGEF18, SOS1, SLC35F4, TIMM50, CLEC18A, PSG8, SNRPA, SRC, SREK1, CRYGD, SNX2, UQCRC2,
SFTPA2, EXOG, PDPK1, AEN, GLT8D2, CMC4, EP400, HCFC2, OR13C3, NAT8, POLR3E, FAM9A, SPCS1, FAM47E-STBD1, ARMC2, AQP12A, GLOD5, ZDHHC5, KNG1, IRF9, STX1A, ADPRHL1, KIFC1, FAH, PICALM,
THADA, SLC22A16, SLC14A2, RHOJ, ADGRG4, SLC22A24, STAT5A, TIGD2, HHAT, SMIM1, LRTM1, TDRD5, FAM13A, CPAP, TMED4, RNF144B, RSL1D1, GNPAT, FSAF1, MRI1, SAMD12, IKZF3, CCDC30, NUDT19, CLDN4,
GDAP1, TFRC, ZNF324, CNN3, DHX58, SPMAP1, ELL, EIF2AK2, PRKAR1A, NFAM1, BEND3, EPCAM, TOMM5, PGR, FAM3C, TMEM202, DEFB115, CNGA3, OR52E2, PSG6, C2CD2, TBCE, ZDHHC23, LOC102724560, UBE2Q2,
ZNF628, CCDC144A, PTGES2, HAMP, KDELR3, LINC02610, KHK, URAD, TIMM23, OOSP1, TIMM23B, TIGD5, DNAJC5, PFN1, POLD1, ANKRD44, CABLES1, USP6NL, KCNN4, ISG20, CHST7, EPSTI1, CCDC86, ENTPD6, PLXNB3,
CCL5, ZBTB45, POLGARF, SLC60A2, ATP6V1C1, ZNF566, OR2A12, GABRB1, VCAM1, PRSS36, GABRA4, ZMAT1, FSTL3, B3GALT6, ZNF133, TFAP4, ZDHHC9, CHRM1, RAB27B, CCAR1, HSD17B1, PRDM2, SIRT5, TMEM39B, RPEL1,
PARP6, CAPN1, ANKS4B, FBXO39, PTCD1, ACTL7A, EPHX4, FREM1, IFNA17, ATP5MF, ATP5MF-PTCD1, SMIM39, TRAF7, RNF14, NPIPB13, ADCY7, CHAMP1, PIWIL2, NTPCR, MMAB, OLIG1, NEMP1, HMGN4, NGB, SGTB,
FRMD8, CDK6, FGF19, TMC7, UNC13D, TIMM13, PPEF1, RSU1, ALDH1L2, KLRF1, GPRC6A, SLC22A13, KRTAP19-2, VAC14, SLURP2, FKBP1C, PKNOX1, INSL3, VWCE, SIGLEC14, SIGLEC5, GHRHR, SMOC2, DHX33, GPR155,
AGPS, ZNF420, RNF138, NFE2L2, IZUMO2, CUL5, FMC1-LUC7L2, DKC1, SRRM5, PRAF2, RNF103-CHMP3, SOX10, ASIC1, MSANTD1, OLFML2A, ARHGEF16, FOLR2, RTKN2, ZAR1L, MRTFA, CSP2, UBA5, SLC25A51, PNPLA7, TOPORS,
PRRC2C, PNRC2, CAMK1, NUDT21, TRIM41, PDE1A, TEDDM1, VWA3A, LRRC74A, ANGEL1, OR1L6, KRTAP6-1, MAN1C1, GUCA1ANB-GUCA1A, SLITRK5, OR2H2, SLC35G3, CR1, NPAS3, CYTH3, PRDM4, CLPSL2, PSG11, CLTB, SYT12,
KRTAP10-3, NPM2, ACOX1, SMIM26, SFSWAP, BPI, SFTPB, SFXN1, IYD, PDE6G, UBL4B, CEP63, PIGM, SNRPC, IL36RN, TTC5, RPS19BP1, FCGBP, CCKAR, LRRC37A2, MAPK1, DDC, NANP, CPA2, UBE2R2,
DRC3, NEUROD2, CHD1L, PTP4A1, FAM3A, CPNE2, SEC23IP, GALNT5, PTCHD4, ZNF74, BCL6, TCHP, PRMT3, LGALS16, CCDC183, ZNF670, BRDT, MAPRE2, GPR180, RAPGEFL1, MTCL3, TMEM139, SLC51A, AGPAT5, ZDHHC19,
C1GALT1, ILDR2, MAEL, ARHGAP9, NMNAT3, LDLRAD2, HSPA4L, KRT39, CERS4, ZNF3, LPP, SSBP3, CREBZF, PRRT4, GSX1, ADIPOQ, ZNF583, MTFR1L, ARMC12, DEFA1B, DEFA3, USH1G, KRTAP22-1, BCAP29, ANO6,
HHATL, CYBB, SBK1, NTNG2, KRTAP9-2, CA4, NGFR, APOL3, TFF1, DEFB131A, SPDL1, KRTAP5-11, CIB3, PPARA, RAB43, C1QTNF9B, SPMIP10, DAW1, APBB1IP, ASGR1, OR4C12, ATP6V1G3, NBPF4, IQCK, SPDYE6,
CACHD1, KRTAP2-2, KRTAP19-1, LCE3D, NAA20, LIPF, PRB4, DYNC2I2, ACBD7, CPM, GLT6D1, KRTAP12-2, RAMP2, MFAP5, MICAL3, SMTNL2, PDE4C, TF, MS4A2, TSLP, MRAP2, DYNLT4, ZFP62, IFT172, CDKAL1,
ZNF852, CLEC3A, FAIM, TRIM10, FSIP2, VN1R5, CAPN9, SPATA12, SLC25A34, IGFN1, SIMC1, ARLN, RAB33B, UGT1A5, STK17B, ITGAE, SERPINA3, DDI2, SYNGR1, RNF133, CCDC68, POTEF, RTP5, OR4D6, SLC6A20,
PRR7, MOB2, RHBG, SLC39A6, PCDHGB6, PGAM4, KRTAP11-1, KCNS2, CTF1, PARD3B, TMEM150A, AUP1, ZNF211, NPIPA8, SERGEF, MDP1, OAS1, HTRA2, RBM22, TOM1L2, RANBP2, CASC3, ZMYND19, SNAI3, MRPS18B,
MYLK2, UPF1, GML, ULK4, CCL25, PLA2G4B, FAM25G, KCNK16, HEATR9, RNF10, ZG16, OR10H4, ATF3, MGAT5B, ZNF396, NUP85, CCDC9, SH2D3C, MYL7, UPB1, TM4SF5, SLC16A5, BEST2, ACD, RNASE12,
S100A10, OR2A25, SPATS2, PRR12, PSMG1, GTF2H4, SH3GLB2, ANKRD39, ZNF212, LYZL2, LYZL6, ANKRD23, PCDHA6, TOX4, BCL2L12, FUT2, AMMECR1, RPS6KB2, PRSS50, TRAPPC2L, SDSL, IFT54, NLRX1, OR6J1, SYNGR3,
FABP6, UMOD, PDLIM2, CRB3, PSME1, NUP35, SLC7A11, GNG5B, BTN3A1, GARIN2, TPD52L1, LRRC18, NPIPB5, KRTAP9-9, TMEM82, MIA, R3HDM1, D2HGDH, ZRANB3, PNMA6F, MRGPRD, LSR, INS-IGF2, TNRC6A, AHSP,
PPP4R4, INS, FGFR4, MEA1, GUSB, TGIF1, UFD1, SCPPPQ1, UBAC2, ARHGEF10, ITGAM, CNOT1, TRAK2, PAQR6, OAS2, DNAJC19, ASB9, OR2C1, FANCC, DAND5, KCNH2, TNFAIP2, NANOS3, DUXB, KRT82,
XRCC5, PLA2G2F, TMEM182, NPAP1, IL4, SLC67A2, NOSIP, SCNN1B, DNPEP, OR14A16, KRTAP9-7, RNF151, ICE1, CNGA1, DUSP13B, PPT1, KBTBD12, ORC5, SV2A, ARID1B, ZNF480, CRIPT, DCUN1D4, RCAN1, MLIP,
KPNA7, ACTG2, FLT3LG, SCYGR7, MPV17, PADI6, RNF2, SYCP3, LOC107987479, DEUP1, FYB2, PRR5L, WFDC12, KCNAB3, TAF1C, ECT2L, SLC17A3, RABGEF1, CHCHD3, DCC, TNFAIP1, FOXQ1, IFT20, FAM216B, MROH5,
STPG4, H2AC19, ATP6V1E1, KIR2DS2, AHSA1, PAIP1, VDAC2, OR10H1, TMEM270, TTBK2, PBX1, SLPI, SLC11A2, GK5, PTGER2, SH3D19, TMEM145, ZNF229, LRFN1, PIM2, ZNF418, APBA2, FBLN1, CYB5B, COL10A1,
DNAJC28, IFNAR2-IL10RB, PLSCR3, ZNF761, FBXL15, CREB3L1, IL7R, TRMT10C, OR52R1, RPL29, RNF123, LCN8, SLCO5A1, NAXD, CCDC24, DHFR2, AQP12B, TMEM161B, ATP6V1C2, PRLH, SLC2A7, RETREG1, ECT2, AKR1B10, KCTD11,
DIDO1, UCHL3, COMMD6, FAM228A, SHANK2, ALOX15B, OAT, AP1G1, ZNF470, APOL5, GNAI2, GPR37, ITM2A, ITPKB, EFNA1, MAP3K8, RNF39, TRMT10A, MTTP, CCDC27, ECPAS, TRPC4AP, CABIN1, RNF146, URB1,
E2F5, NEO1, KCTD2, PHKA1, CHD7, PHRF1, OR2B11, POTEJ, TMEM67, NDUFA2, TFPI2, EFCAB14

Gene list: CLOCK
clock circadian regulator. The protein encoded by this gene plays a central role in the regulation of circadian rhythms. The protein encodes a transcription factor of the basic helix-loop-helix (bHLH) family and contains DNA binding histone acetyltransferase activity. The encoded protein forms a heterodimer with ARNTL (BMAL1) that binds E-box enhancer elements upstream of Period (PER1, PER2, PER3) and Cryptochrome (CRY1, CRY2) genes and activates transcription of these genes. PER and CRY proteins heterodimerize and repress their own transcription by interacting in a feedback loop with CLOCK/ARNTL complexes. Polymorphisms in this gene may be associated with behavioral changes in certain populations and with obesity and metabolic syndrome. Alternative splicing results in multiple transcript variants. [provided by RefSeq, Jan 2014] (NCBI Entrez Gene Database, 9575)
Link: https://ncbi.nlm.nih.gov/gene/9575
